Disease: pheochromocytoma/paraganglioma syndrome 5
Species: Xenopus tropicalis
Database: Alliance of Genome Resources disease annotations
Description: A paraganglioma characterized by the development of neuroendocrine tumors, usually in adulthood that has material_basis_in heterozygous mutation in the SDHA gene on chromosome 5p15.
Identifier: DOID:0061220
Synonyms: Paragangliomas 5; PGL5; PPGL5
Parent terms: is a Hereditary Paraganglioma-Pheochromocytoma Syndromes
Evidence codes: IEA electronic annotation

Associated genes (1):
- sdha (succinate dehydrogenase complex subunit A, flavoprotein (Fp)): implicated via orthology, IEA based on SDHA (Hsa)
